Organism: Mus musculus
Source: MSigDB 2026.2.Mm, GO molecular function

Members (5):
Cd1d1 Lbp Tlr1 Tlr2 Tlr6

Gene list: GOMF_LIPOPEPTIDE_BINDING
lipopeptide binding
Exact source: GO:0071723
